Organism: Homo sapiens
Source: MSigDB 2026.2.Hs, WikiPathways

Members (53):
ABL1, AKT1, ANXA5, APOE, APP, AXIN1, BCL3, BEX3, BIRC5, CARD14, CASP7, CDKN1A, CDKN1B, CTNNA1, CUL1, CUL5, ERBB3, ERN1, ETS1, F2R, GCLC, HDAC1, HELLS, HSPA5, HSPB1,
HSPD1, IER3, IL7R, JUND, MAPK1, NET1, NFKB1, NQO1, NRG1, PAK2, PKN1, PTK2, PTK2B, RIPK2, RNF7, RPS6KB1, SERBP1, SMAD7, SOCS3, SQSTM1, THBS1, TNF, TNFRSF10B, TNFRSF21, TRAF1,
VAV3, VIM, YBX3

Set: WP_APOPTOSIS_RELATED_NETWORK_DUE_TO_ALTERED_NOTCH3_IN_OVARIAN_CANCER
Apoptosis related network due to altered Notch3 in ovarian cancer
Exact source: WP2864
